# GTF3C1

Organism: Homo sapiens
Source: miEAA, NPInter mature

microRNAs (14):
hsa-miR-139-3p, hsa-miR-204-5p, hsa-miR-208b-3p, hsa-miR-211-5p, hsa-miR-324-3p, hsa-miR-365a-3p, hsa-miR-373-3p, hsa-miR-495-3p, hsa-miR-551b-3p, hsa-miR-5688, hsa-miR-569, hsa-miR-615-3p, hsa-miR-760, hsa-miR-941
